AMINOPURVALANOL A
Homo sapiens, DGIdb

Targets (6):
- CDK1 (cyclin dependent kinase 1): inhibitor; GuideToPharmacology
- CDK2 (cyclin dependent kinase 2): inhibitor; GuideToPharmacology
- CDK5 (cyclin dependent kinase 5): inhibitor; GuideToPharmacology
- CYP1A2 (cytochrome P450 family 1 subfamily A member 2): DTC
- CYP2C9 (cytochrome P450 family 2 subfamily C member 9): DTC
- CYP3A4 (cytochrome P450 family 3 subfamily A member 4): DTC
